Organism: Homo sapiens
Source: ChEA3 tissue library, pancreas
Content: genes co-expressed with the factor in samples of this tissue

Co-expressed genes (300):
SRCAP RAPGEF1 ARID1A BRPF3 MAN2A2 CREBBP AGAP1 ADD1 GBF1 MEF2D FOXJ2 ARHGAP35 SIN3A CASC3 ZBTB4 BRD2 SMG7 BICRAL HNRNPUL2-BSCL2 ZMIZ1 ZNF384 BAZ2A SEC16A ZNF777 PHF2
NCOA5 IQSEC1 UBN1 SF3A1 NUP214 PI4KA RPRD2 DIAPH1 BRPF1 NR2C2 CMIP CDC42BPB SNRNP200 SP2 CIC GTPBP1 CCDC97 PROSER1 SUPT6H CRTC3 CLPTM1 KLF13 ZSWIM9 PYGO2 GSK3A
ZER1 SOS1 SAFB TAF15 SMG6 POM121 AFF1 CTDSP2 MADD WASF2 PHF8 FYCO1 SKI PRKACA VPS39 GLYR1 KAT6A PRMT2IP KDM2A TECPR2 PALM2AKAP2 PRRC2B ZCCHC14 SETD1A ZNF142
MAML1 MAPKAPK2 KMT2D ZDHHC5 ARHGEF7 NCOA6 WNK1 HTT BAHD1 TAB2 KANSL3 UBE2Q1 KLF3 CIZ1 BCL9 SYVN1 UBAP2L DAGLA FBXL14 CLSTN1 GSE1 TRIM62 ARF3 RNF111 MEF2A
QRICH1 ARHGEF5 PDPK1 ARID1B TBC1D9B ZZEF1 PTPN23 ZHX2 AP1B1 SPEN ZFAND3 TRAF3 EP400 MRTFA ETS1 YLPM1 SCMH1 SIK3 HUWE1 MBD2 CRAMP1 USP19 HIPK2 PTK2B S1PR1
SREBF2 BCL6 FBRS PCDHGB7 TESK1 GAB2 WDTC1 CAMTA2 LRCH1 SF3B2 DCTN1 PUM2 POM121C EPAS1 ZNF362 ATP11A INO80 FOXO3 SAP30L PHC1P1 GATAD2A CHMP4B PCIF1 BCL2L11 STK24
MED12 GATAD2B CHERP PHF12 AHDC1 CNNM3 TBC1D2B ADGRG1 ITPR3 GIT1 ZNF318 CTCF SETD1B BCOR TMEM214 RAI1 PRPF8 ZCCHC2 AC005943.2 CRTC2 EMSY PPP6R1 TMEM184B FAM53B RASSF5
HIRA WWC1 KANSL1 MYH9 ZNF319 POLR2A RIPK1 KDM5C MARK2 ADAR TRAPPC10 ZNF865 DVL3 RAB11FIP5 GAB1 LDB1 SP1 CPSF7 GNAQ CCDC93 CBLB UPF1 SCAF1 ANKHD1-EIF4EBP3 HNRNPUL2
STK35 SSH1 NCOA1 MTSS2 GLIS2 RNF40 PHC2 HIPK1 HNRNPUL1 MINK1 UBE2H SAP130 ZSWIM6 TLNRD1 CSNK1D KLC2 SPECC1L UBE4B SEC24B ZNF317 HECA PPP4R3A SYNPO MAP2K1 FOXP4
RGP1 MTMR3 GNB1 PTPN9 ARHGAP31 NFE2L1 CYFIP2 MDC1 TBC1D13 MED13L GIT2 GRAP PTPN21 ACVR1B ARNT FOXJ3 FAM117A FAM219A PTPRB UBR4 TATDN2 ARHGEF11 REPIN1 TMEM127 RUBCN
LARP1 ATN1 CNOT3 NDST2 STIM1 SMG5 FURIN MARF1 NHSL3 MTMR10 TLE3 AGO4 SH3BP5 PPP1R9B SYNGAP1 CSK TADA2B ATF7 GSK3B SLC7A1 ABHD4 MSL2 ELF4 YY1AP1 FOXO4
VAPB EP300 USP7 ZNF687 ZFYVE1 PACS1 DLGAP4 HECTD4 NUMB FIZ1 TGFB1 ANKRD13A MRTFB SRRM2 HIVEP2 SASH1 BRD1 FOXN3 ELK4 ITPK1 ATXN1L SNRK ZNF853 MSN KIAA1671

Transcription factor: ZNF592 (zinc finger protein 592)
